Term: spinal cord
Species: Homo sapiens
Database: TISSUES (Jensen lab), knowledge channel; confidence from 1 to 5
Description: The cord of nervous tissue that extends from the brain lengthwise along the back in the vertebral canal, gives off the pairs of spinal nerves, carries impulses to and from the brain, and serves as a center for initiating and coordinating many reflex acts.
Identifier: BTO:0001279
Parent terms: part of central nervous system
Child terms with annotated genes: meninx (1); cerebrospinal fluid (45); glia (33); spinal ganglion (15); glial cell (33)
Aspect: BrendaTissueOBO

Genes annotated directly: confidence 4, UniProtKB-RC (165):
PTGDS, ZNF528, SPARCL1, CSNK1G3, MAN2B2, ZFYVE16, YOD1, PRRC1, APLP1, LRG1, ZNF660, PRMT1, HOXD9, APOH, SEZ6L2, MAPKAP1, IGFBP3, ZGRF1, SLC46A1, CP, GBP2, CCRL2, RNF19A, SERPINA1, SHPK,
CALCB, TNR, SERPINC1, DKK3, FRMD5, PMP22, CFH, DAAM2, HPX, NEMF, CLDN11, DNAJC10, IGFBP6, TGFBR2, HP, KAZN, MPZ, MACIR, TP53, LUZP2, CLDND1, GALNT15, THYN1, AMOT, GPM6B,
A1BG, NPFFR2, TF, RIN1, STAG2, HOXD10, SLC12A1, KANK4, ABCG4, RIC3, VASH1, GEMIN2, SPG11, APOE, GBP4, CFI, APP, RIN2, NPFFR1, SLC2A12, NCS1, SNAP47, KIAA1549L, IPPK, KIF6,
MOB3B, ASCC1, CHRDL1, ORM1, CXCL11, RANBP9, PRRG3, C4A, NBPF11, PIEZO2, MTDH, MON2, RNF180, GPAM, PLP1, NDEL1, DPYSL5, ECEL1, CXCR3, TRPV1, IGF2, ORM2, ATP6V0A2, CPED1, F2,
MOBP, FAM131B, SOX21, USP37, CD14, SLC5A7, HOOK3, SCN10A, MYH9, TXNRD1, KCNK18, SPTBN5, STXBP6, TMEM222, SERPINA7, PALS1, TTR, KNG1, SERPINF1, BCAN, NIPA1, SLC6A5, OGT, OGN, RPL8,
DNM2, CST3, SERPING1, CD44, CHAT, PKM, CHGA, AHSG, CD164, TXLNA, ASIC1, TRIM6, PCSK1N, APOC3, PFN2, CACNB4, SACS, METTL16, DAG1, UTS2, CLU, SCN11A, ARPP19, NCOA7, GPM6A,
IGFBP2, AHNAK2, APOBEC3H, SYTL4, ATG16L2, ZNF605, SCN9A, AFM, DENND4A, CX3CL1, IFI44L, PGM1, TRIM34, APOD, DNAJB14
